# mosaic variegated aneuploidy syndrome 7 with inflammation and tumor predisposition

Organism: Homo sapiens
Source: GenCC gene-disease validity submissions

Genes (1):
- MAD1L1 (mitotic arrest deficient 1 like 1): limited (autosomal recessive, Ambry Genetics)

Identifier: MONDO:0859346
